GO term: lactate transmembrane transport
Species: Gallus gallus
Database: Gene Ontology annotations
Description: The process in which lactate is transported across a membrane. Lactate is 2-hydroxypropanoate, CH3-CHOH-COOH; L(+)-lactate is formed by anaerobic glycolysis in animal tissues, and DL-lactate is found in sour milk, molasses and certain fruit juices.
Identifier: GO:0035873
Synonyms: lactate membrane transport
Parent terms: is a lactate transport; is a carboxylic acid transmembrane transport
Child terms with annotated genes: plasma membrane lactate transport (2)
Aspect: biological process
Evidence codes: IEA electronic annotation; ISS sequence or structural similarity

Genes annotated directly (4):
- SLC5A8 (solute carrier family 5 member 8): involved in, IEA
- SLC16A3 (solute carrier family 16 member 3): involved in, ISS; IEA
- SLC16A7 (solute carrier family 16 member 7): involved in, IEA
- SLC5A12 (solute carrier family 5 member 12): involved in, IEA

Further genes annotated to more specific terms (1):
A0A8V0ZSH6
